# hsa-miR-3678-5p

Organism: Homo sapiens
Source: Enrichr library TargetScan microRNA 2017
Set type: predicted targets of a microRNA
Resource: http://www.targetscan.org/

Genes (236):
ADAMTS2, ADIPOR2, AIFM2, AKT2, ALPK3, AMMECR1L, ANKFY1, APBB2, APCDD1, ARHGEF11, ARIH2, ASCC3, ATF7, ATOH8, AXIN2, BAZ2A, BDP1, BLOC1S6, BRSK1, C1QL3, C21orf91, C2orf68, CADM1, CADM3, CADM4,
CARD10, CBFA2T2, CCDC25, CDS1, CELF5, CEP170B, CETP, CHMP4B, CISH, CLN8, COBL, COL5A1, CRB2, CTSC, CUX1, CXADR, CYBRD1, DDIAS, DESI1, DHFR, DLGAP2, DNMBP, DNMT3A, DOCK5, DZIP3,
ECE1, ECEL1, EFNA2, EGLN3, EIF1AD, ELAVL1, ENPP1, EPAS1, EPB41L1, ERCC4, ETAA1, ETS1, EXOSC6, FAM3A, FBLIM1, FECH, FLYWCH1, FNIP1, FOXP4, FSTL3, GALNT2, GCSAM, GIPR, GNAZ, GPR107,
GPR17, GPR180, GPR65, H1-10, HOMER2, HS6ST1, IDI2, IFNLR1, IL21R, IRAK3, IRF4, ISL1, ITGAV, ITIH5, KCNJ12, KCNT1, KIAA0319, KIAA1217, KLHL42, KREMEN1, LIG4, LRRTM2, LURAP1, MACC1, MAP3K13,
MCM10, MCUR1, MEFV, MID1, MMAB, MRO, MTSS2, MTURN, MYCBP, MYT1L, NAV2, NCAPH, NDRG1, NDUFB4, NEBL, NEK5, NEXMIF, NFIA, NFYC, NLGN4X, NSFL1C, NTN1, NTRK2, ORAI2, ORC6,
PAG1, PARM1, PAX9, PCDHB13, PCGF3, PDE7A, PDGFA, PDP1, PHF20L1, PHLPP2, PIGR, PIK3R2, PIRT, PITPNM3, PKHD1, PLAC4, POLI, POLK, PPL, PPM1H, PPP1R9B, PPP2R2C, PPP2R3B, PRDM6, PRTG,
PSMD13, PTGS2, PTPRB, RAB14, RAB3GAP1, RAB3IP, RALGAPB, RCBTB1, RFLNB, RHBDF2, RIC8B, RIMS1, RNF182, RPL13A, RRN3, SAMD12, SCAMP4, SDK1, SELENOP, SHISAL1, SKIC8, SLC16A14, SLC6A8, SLCO3A1, SLCO4A1,
SLFN13, SMC6, SMOC2, SNRNP48, SOBP, SORBS1, SOX6, SPATA2L, SPEF2, SQSTM1, SSBP2, STK4, STX1A, SYDE1, TAP1, TBC1D30, TBC1D5, TELO2, TEP1, TFAP2B, THNSL1, THSD4, TIGD5, TLR4, TMC8,
TMEM185B, TMEM242, TMEM62, TMEM87A, TMX3, TNFSF14, TNFSF4, TPCN1, TPM3, TRAM1, TRPS1, UBAP2L, UBFD1, UPK1B, USP22, USP30, USP35, USP47, UTP25, VCAM1, WDR19, WDR5, WNT5B, WWC3, WWP2,
XKR4, ZBTB8A, ZCCHC9, ZFAND1, ZMYM1, ZNF286B, ZNF469, ZNF536, ZNF629, ZNF652, ZNF704
